Organism: Nakaseomyces glabratus CBS 138
Source: Gene Ontology annotations
Aspect: molecular function
Evidence codes: IEA electronic annotation

Genes annotated directly (1):
- COF1 (cofilin): enables, IEA

GO term: actin filament debranching activity
Binding to an actin filament and promoting the dissociation of an actin filament branch.
Identifier: GO:0140775
Synonyms: actin debranching activity
Parent terms: is a protein-containing complex destabilizing activity
